# PMC6361458 F5

Organism: Homo sapiens
Source: Enrichr library PFOCR Pathways 2023
Set type: genes read from a pathway figure of a published paper
Resource: https://pfocr.wikipathways.org/

Genes (16):
ALG13, DDIAS, POSTN, C3, SVIP, SPP1, KIF4A, PAPPA, VIPAS39, DNAJB7, CDKN1A, CLSPN, DTL, ATG10, EDIL3, CCNE2

Study: PMC6361458
